TDRD5
Homo sapiens, Harmonizome dataset Pathway Commons Protein-Protein Interactions

tudor domain containing 5.  (NCBI Entrez Gene Database, 163589)

Link: http://www.ncbi.nlm.nih.gov/gene/163589
Set type: interacting protein
Association: protein-protein associations from low-throughput or high-throughput protein-protein interaction data
Measurement: association by data aggregation

Genes (293):
TOX4, DDX56, POLD1, NUDT21, ALYREF, CIRBP, RPS24, SPATS2L, HSPA8, TRIM29, DDX17, RPS3A, HSPA1B, NOA1, MRPL11, PNPLA6, FASTKD2, POLR1G, PKP3, MRPS23, SGPL1, RPS17, RBM14, POLR2E, RPS3,
HNRNPDL, RPS4X, ASPH, SFPQ, ELAVL1, MRPS35, U2SURP, G3BP2, PTBP3, PRPF6, RPL24, CAVIN1, MGME1, DDX23, CCAR1, PES1, RFC4, HNRNPA3, EIF3D, POLR2B, HNRNPL, TARDBP, SUB1, EXOSC4, CKAP4,
SRSF4, SERBP1, KCTD12, MRPS31, SF3B4, PLEC, SRSF2, RPS25, H1-5, DHX9, RPL38, RPS26, PRPF3, TIAL1, RPS29, HNRNPR, RPL23A, MRPS9, MTDH, RPL8, SF3B1, FAM120A, ANXA2, H4C6, SND1,
PRRC2C, SNRNP70, DDX5, TUBB, SRP9, MED1, RPS10, POLDIP3, HNRNPAB, IFI16, PABPN1, XRCC5, CDC5L, EIF3A, RPS14, LARP4, RPL21, RPS7, PPP1R10, EWSR1, MOGS, MCM3, NUCLEOLIN, HNRNPU, RBM26,
C1QBP, C19orf53, CKAP5, RPL36A, LIG3, SEPTIN9, MRPS27, DDX1, ILF2, MRPS28, ACLY, EIF3H, EIF3M, TSLIG3B, G3BP1, RPS8, DAZAP1, ILF3, HNRNPH1, COL17A1, CPSF2, CHTF18, MRPS18C, HNRNPA0, S100A10,
CAPRIN1, HPSE, RPS28, MRPS14, SRSF6, H1-3, IQGAP1, EIF3K, EIF3G, HSD17B4, POLR2C, SF3B2, STRAP, PARP1, MRPS34, DIS3, LRPPRC, EFTUD2, CSTF3, CSTF1, KHDRBS1, NELFB, KHSRP, NONO, DBR1,
TMEM214, SOX15, RPL31, RPS27, CSDE1, RTRAF, FUS, EIF4G1, NOP53, EIF3B, MATR3, MAP4, EIF3E, POLR1C, NUSAP1, SRP14, PRPF8, HNRNPD, TMEM109, SEPTIN7, RPS2, PTCD3, RTCB, EIF3F, USP39,
RBM19, MRPS7, CDC42, PLOD3, RPL35, POLR2A, KPNB1, DDX21, DDX18, GTF2I, EHHADH, CRYBG1, SHMT2, XRCC6, SNRPD1, EIF3L, RBM39, RPL17, CELF1, MRPS18B, HNRNPUL2, SYNE1, HNRNPA2B1, CHERP, LRRC59,
POLR3C, TAF15, DDX3X, FUBP1, H1-2, DAP3, ZC3HAV1, HNRNPC, SLIRP, MRPS2, EIF4H, RBM42, TP53, DDX6, CPT1A, PRPF4, PRKDC, HSPA9, SNRNP200, ZCCHC8, EXOSC5, FMR1, COLGALT1, FUBP3, PRPF19,
ATP5F1C, RARS2, SRPRB, SNRPA1, SART1, LAD1, MTREX, THRAP3, MCM5, RPL22, H1-10, U2AF1, RPS9, SSBP1, RPL27A, TMPO, EIF4B, SRSF1, POLR2D, GTPBP10, RECQL, SNRPD3, U2AF2, RPS6, RPL23,
USP10, POLR1A, HNRNPA1, EIF3I, RPS12, RPL19, RRP12, PABPC1, TRIM28, RPS18, RPS15A, RPS13, SMARCC1, HNRNPF, MCM4, SYNCRIP, SNRPD2, SLC1A3, PPP1CA, RBM27, RPS11, PSPC1, FXR1, ATAD3A, FBL,
EIF3C, RBMX, PTBP1, SF3B3, XRN2, DHX15, RPS23, POLR2H, NAT10, HDLBP, TFAM, PRPF31, EPRS1, RBM3, TRMT112, PPIG, CPSF1, RPL26
